# azelastine

Organism: Homo sapiens
Source: DrugCentral

Targets (9):
- ABCB1 (ATP binding cassette subfamily B member 1): transporter
- HRH3 (histamine receptor H3): pKi 6.83; gpcr
- HRH1 (histamine receptor H1): antagonist; mechanism of action; pKi 8.168; gpcr
- CHRM1 (cholinergic receptor muscarinic 1): pIC50 5.2; gpcr
- HTR2C (5-hydroxytryptamine receptor 2C): pKi 6.3; gpcr
- ADRA1B (adrenoceptor alpha 1B): pKi 7.3; gpcr
- KCNH2 (potassium voltage-gated channel subfamily H member 2): pIC50 7; ion channel
- ADRA1A (adrenoceptor alpha 1A): pKi 7.3; gpcr
- HTR2B (5-hydroxytryptamine receptor 2B): pKi 7.7; gpcr
